# DL-TRYPTOPHAN

Organism: Homo sapiens
Source: Probes & Drugs

Targets (5):
- ALOX15 (arachidonate 15-lipoxygenase): biochemical pActivity 5.1
- TRPR: biochemical pActivity 4.84
- MAPT (microtubule associated protein tau): biochemical pActivity 4.65
- CYP3A4 (cytochrome P450 family 3 subfamily A member 4): biochemical pActivity 4.9
- KDM4E (lysine demethylase 4E): biochemical pActivity 4.4
